# MP:0008438 abnormal cutaneous collagen fibril morphology

Organism: Mus musculus
Source: Enrichr library MGI Mammalian Phenotype 2017
Set type: genes associated with a phenotype

Genes (20):
Adamts2, Atp7a, Bgn, Col1a1, Col3a1, Col5a1, Col5a2, Dcn, Efemp2, Fbn1, Foxn1, Lox, Mia3, Ogn, Plod1, Plod3, Ppib, Scd1, Thbs2, Tnxb
